# AP-3 adaptor complex

Organism: Homo sapiens
Source: Gene Ontology annotations
Aspect: cellular component
Evidence codes: IBA biological aspect of ancestor; IDA direct assay; IEA electronic annotation; NAS non-traceable author statement

A heterotetrameric AP-type membrane coat adaptor complex that consists of beta3, delta, mu3 and sigma3 subunits and is found associated with endosomal membranes. AP-3 does not appear to associate with clathrin in all organisms. In at least humans, the AP-3 complex can be heterogeneric due to the existence of multiple subunit isoforms encoded by different genes (beta3A and beta3B, mu3A and mu3B, and sigma3A and sigma3B).

Genes annotated directly (11):
- AP3B1 (adaptor related protein complex 3 subunit beta 1): part of, NAS PMID:9151686; IEA
- AP3B2 (adaptor related protein complex 3 subunit beta 2): part of, NAS PMID:9151686; IEA
- AP3D1 (adaptor related protein complex 3 subunit delta 1): part of, NAS PMID:9151686; IEA; IBA
- AP3M1 (adaptor related protein complex 3 subunit mu 1): part of, NAS PMID:9151686; IBA
- AP3M2 (adaptor related protein complex 3 subunit mu 2): part of, NAS PMID:9151686; IBA
- AP3S1 (adaptor related protein complex 3 subunit sigma 1): part of, IDA PMID:9118953; NAS PMID:9151686; IEA
- AP3S2 (adaptor related protein complex 3 subunit sigma 2): part of, IDA PMID:9118953; NAS PMID:9151686; IEA
- VPS18 (VPS18 core subunit of CORVET and HOPS complexes): colocalizes with, IEA
- VPS33A (VPS33A core subunit of CORVET and HOPS complexes): colocalizes with, IDA PMID:21411634
- VPS39 (VPS39 subunit of HOPS complex): colocalizes with, IEA
- VPS41 (VPS41 subunit of HOPS complex): colocalizes with, IDA PMID:21411634

Identifier: GO:0030123
Parent terms: is a AP-type membrane coat adaptor complex
